# Pyramus (VIII), granular layer

Organism: Mus musculus
Source: Enrichr library Allen Brain Atlas
Set type: genes expressed above or below the brain average in a brain structure
Resource: http://www.brain-map.org/

Up-regulated or higher (301):
Chd7 Or1l8 Ntn3 Eps8l3 Cryba4 Tnfsf18 Pcsk6 Tmem204 Pcdhgc3 Pcp2 Cdh15 Mpzl1 Zik1 Aph1b Adamts13 Strn3 Incenp Pde5a Slc20a2 Pcsk4 Lmx1a A2m Hk2 Wdr38 Stk36
Fam107b Slc9a3 Asph Pfas Galnt13 Ggcx Lrig1 Hoxc9 Itga3 Gdf10 Ttll5 Pax6 Clec14a ZNF267 Htr1b Awat1 Stk17b Nup210l Tbx3 Gprc5c Ogg1 Fam78b Slc67a2 Cnksr3 Cep295nl
CCL3L3 Btg1 Kcnk1 Rnase11 Hif3a Fam149a Slc4a4 Col18a1 LOC100507656 KIAA2026 Timp4 Efhb Cxcl14 Radil Tubgcp4 Elovl7 Hopx Tob2 Paqr6 Med1 Pogk Cdk1 Reln Opn3 Tex261
Sema4c Grid2 Npas3 Ccdc28b Dao Gng13 Wdr17 Atxn7l1 Slc22a4 Kitl Wiz Ltbp2 Jup Kit Tbpl2 Hunk Odf2 Spns3 Exph5 Rnh1 Arhgef37 Tmprss15 Zfp865 Tpp2 Appl2
Lrrc63 Catsper1 Arap1 Vim Ankrd1 Slc41a3 Aoc3 Dipk1c Hbegf Aff1 Clec16a Tbc1d25 Chn2 En2 Hcn4 Phc2 Ebf1 B3gnt5 TMEM110-MUSTN1 Calhm2 Itpripl2 Ptch1 Casq2 Gkn2 Dnase1
Card6 Slc25a15 Spry4 Pias3 Taok2 Fnip2 Pbx1 Chrdl1 OR1S1 ZNF567 Cep72 Kcnn3 Plekhg2 Ntn1 Frem1 Tmem225 Hipk2 Lhx1 Htr5a Metrn Cep120 Prpf38b Il16 Mmp24 Atp2a3
Gbp2 Prex2 Ptprr Trpc3 Dll4 Zic1 Tdrd6 Zcwpw1 Zfp142 Tm7sf3 Zfp579 Hes3 Klk4 Tmem89 Astn2 Phf7 Uxt Tmem80 Ints11 Fam107a Pdcl Zic2 Btbd1 Gpr63 Bpifc
Ptprm Hdac10 C16ORF95 C9ORF85 Acsbg1 Erbin ZNF799 Acot2 Ern1 Serpinb7 Cherp Fgd3 Cdc42ep4 Coro2b Lhpp Arhgap31 Prdm16 Hsd11b1 Tjp2 Krt76 Spesp1 Dck Mtus1 Znrf4 Snrk
C3ORF58 Neurod1 Polr3k Ptpn13 Als2 Dusp5 ZNF780B Grm4 Mpeg1 Erc1 Ctbp2 Piwil4 B3galnt2 Pdp2 Dap Tfcp2l1 Fshr Ccdc116 Tchhl1 Pigg Cep76 Themis Foxp4 Rps6ka1 Grin2c
Nlrp2 Mybpc1 Alpk2 Or4k1 Arhgap5 CLCA4 Dkk4 Slc1a6 Fam117a Gabrr2 Ccdc134 Dusp10 Oit3 CXORF23 Boc Zbtb46 Krt27 Ablim1 Reg3g Lipn Psd2 Aass Fuz Fem1c Pkd2l2
MRGPRX4 Wfdc5 S1pr1 Creg1 Plxdc1 Cxcr1 Cbln1 Gjb4 Gpr37l1 Hepacam Elf3 Dgkd Lcat Rdh11 Selenon Rab3d Rnf19b Fgf7 Trim10 Slc25a18 Npb Lgr4 Rfx4 C12ORF29 Them4
Wnt3 Cyth3 Lgi4 Prss57 Wwtr1 Dcdc5 Cd300lg Ptprz1 Nkain4 Nat8b-ps KIAA1377 Pepd Dtymk Commd2 Rasa4 Pappa2 Itgb1bp1 Cbln3 Uap1l1 Krt84 Pkp3 Mill2 Mrgprg Slc35c1 Msh5
Rbak

Down-regulated or lower (300):
Abcd1 Acp2 Actl6b Adck5 Agbl4 Agpat4 Akt1 Alcam Anapc4 Angptl7 Anpep Hap1 Apof Arhgap27 Arl5a Arl6ip1 Armcx1 Armcx2 Arpc1a Arr3 Ascc2 Aspdh Asphd2 Atg16l2 Aurka
Begain Bend5 Brox Bscl2 C10ORF32 C10ORF35 C5ORF42 Cacna1h Camta1 Carmil3 Cartpt Cav3 Cbln2 Ccdc28a Ccdc77 Ccn4 Cdk4 Cdkn2c Cela1 Ces4a Chrm3 Cib2 Cldn6 Clta Cntnap2
Cog2 Col16a1 Comt Copb1 Cox7a2 Cox7a2l Cpne6 Crtac1 Csnk1e Cstf2 Cwf19l1 Cyp51 Cyrib Dbnl Dcxr Ddhd1 Ddi2 Dennd1c Dnajc13 Dpcd Drc3 Dusp26 Dync1li1 Dynll1 Ect2
Eef1g Egfl7 Eif3b Eif3m Emcn Enah Eng Erbb4 Ereg Evl Exosc2 Eya2 Ezh1 Fabp5 Fam20b Fam98c Farp2 Fblim1 Fbxo45 Fbxw11 Fdps Fermt2 Flot2 Fmo1 Fmo2
Frat1 Fto Gabra3 Gal3st1 Gga2 Gpc1 Gramd1a Grin3a Grpr Gstm3 Gtf3a Hectd2 Herc2 Hgsnat Hnrnpd Hook2 Hsd17b13 Htr2c Iffo2 Il4 Insyn2a Irx3 Isca1 Khk KIAA0895
KIAA1024L KIAA1598 Kif2c Lime1 Lmbr1 Lmbrd1 Lmna Lrp3 Lrrc25 Ly6h Lyl1 Lyrm2 Macc1 Marcksl1 Matk Mc4r Med6 Megf8 Memo1 Mest Mns1 Morc1 Mpo Mrpl36 Mtif2
Mtmr10 Myh11 N4bp2l1 Nars2 Nckap1l Ndufb9 Nfx1 Nle1 Nol12 Nol3 Nol6 Nop56 Nox4 Nrp2 Nrsn1 Nsun2 Nucb2 Nudc Nudt15 Nxf1 Ogfod1 Olfm2 Oma1 Orc5 Pafah1b2
Pak3 Pam Pcdh1 Pcdh11x Pcsk1n Pcyox1 Pdc Pdlim7 Pecr Phf12 Phf23 Phka2 Pla2g15 Pld3 Plekhb1 Plpp2 Polr1g Pou2f2 Ppp1r42 Prkacb Prkrip1 Prrc1 Psma7 Psmd4 Ptf1a
Rab27b Rab6a Rabepk Rabif Rac3 Ralyl Rasgrf1 Rasgrf2 Rbp3 Rcc1 Resp18 Rexo2 Rgs11 Rgs17 Rhbdd2 Rin2 Riok2 Rnf180 Robo1 Rpl13a Rpl23 Rpl24 Rpl27a Rpl35 Rpl35a
Rpl6 Rpl8 Rps15 Rps16 Rps20 Rps21 Rps23 Rps24 Rps25 Rps28 Rps3 RPS4Y1 Rps6 Rps8 Rrp7a Scly Sgsm1 Slc15a2 Slc1a1 Slc22a17 Slc25a12 Slc3a1 Slc6a11 Slc6a7 Slc9a1
Snapc1 Snu13 Spp2 Srpx2 Ssbp4 Ssh3 Ssx2ip St6galnac5 Stk32c Stmn1 Sulf2 Swi5 Syn1 Syngr3 Sypl2 Tbc1d10b Tbc1d14 Thap4 Thoc3 Tmbim6 Tmem179 Tmem53 Tor1aip2 Tox3 Trim63
Tro Trpc6 Tspan10 Ttc3 Tuba1b Tubg2 Txndc5 Txnrd2 Ube2h Uchl1 Usp37 Vill Vps37c Vsnl1 Vti1b Wdr47 Wdr6 Wnt9a Xpo1 Yipf4 Zdbf2 Zdhhc20 Zfp410 ZNF483 Zswim1
